Set: MAFIP
Species: Homo sapiens
Database: Harmonizome dataset Pathway Commons Protein-Protein Interactions
Description: MAFF interacting protein (pseudogene). This gene was originally thought to be a protein coding gene. However, the encoded protein sequence is highly similar to the C-terminal sequence of the tektin-4 protein, and the transcript sequences of this gene are highly similar to the TEKT4 pseudogenes, which are found on chromosomes 4, 21 and Y, respectively. Therefore, this gene is thought to be another pseudogene of the TEKT4 gene (GeneID:150483). Multiple alternatively spliced transcript variants have been found for this gene. [provided by RefSeq, Mar 2012] (NCBI Entrez Gene Database, 727764)
Link: http://www.ncbi.nlm.nih.gov/gene/727764
Set type: interacting protein
Association: protein-protein associations from low-throughput or high-throughput protein-protein interaction data
Measurement: association by data aggregation

Genes (3):
IKBKG, MAFF, MIS18A
